Organism: Homo sapiens
Source: Rat Genome Database disease ontology annotations
Evidence codes: EXP inferred from experiment

Genes annotated directly (1):
- HP (haptoglobin): EXP from CTD PMID:21075095

Further genes annotated to more specific terms (2):
- CASK (calcium/calmodulin dependent serine protein kinase)
- G6PD (glucose-6-phosphate dehydrogenase)

Disease: Foodborne Diseases
Acute illnesses, usually affecting the GASTROINTESTINAL TRACT, brought on by consuming contaminated food or beverages. Most of these diseases are infectious, caused by a variety of bacteria, viruses, or parasites that can be foodborne. Sometimes the diseases are caused by harmful toxins from the microbes or other chemicals present in the food. Especially in the latter case, the condition is often called food poisoning.
Identifier: DOID:9006436
Synonyms: Food-borne Disease; Foodborne Disease; Food borne Diseases; Food borne Illnesses; Foodborne Illnesses; Food Poisoning
Parent terms: is a Poisoning
Child terms with annotated genes: favism (2)
